Transcription factor: HBP1 (HMG-box transcription factor 1)
Species: Homo sapiens
Database: ChEA3 tissue library, muscle
Content: genes co-expressed with the factor in samples of this tissue

Co-expressed genes (300):
OXR1, POLR2M, RB1CC1, ATG14, HECA, NBR1, CREBRF, NR1D2, SNX13, DPP8, SLC25A46, FNIP1, BNIP2, CLIP4, PCMTD1, NAA30, HCFC2, HECTD1, USP25, KLHL24, SMAD4, RBL2, CUL5, SLC49A4, SOCS6,
VEZF1, FBXL5, CAPZA2, PEX13, CRBN, PLEKHF2, ZNF25, RNF13, CLPX, MBNL2, PPM1A, MORC3, ZFYVE9, TOGARAM1, SP4, SEPSECS, TRAPPC11, MBNL1, SPAST, KLHDC2, PNPLA8, BBS2, TOMM70, ZBTB44, EXOC4,
PPP1CB, FBXL3, CNST, PYGO1, APPL1, USP47, ZNF615, NCOA4, KBTBD2, TNKS2, SESN1, FBXL4, CCSER2, RMDN1, EPS15, ZC3H12C, CLASP2, KLF9, FBXW7, SAMD8, BKGD, ZYG11B, AUH, USP38, UBR3,
HIPK3, TRAPPC6B, ZNF148, PIK3CA, CSDE1, FBXO21, KLHL8, FCHO2, THAP9, KIAA0408, FYTTD1, TCAIM, SIX4, ELF2, JMY, RNF141, IDE, BTBD1, ZFX, RMND5A, ACBD5, PHTF2, TXNIP, ZNF17, ARMC8,
ZNF510, TMX4, ZXDA, N4BP2L1, LNPK, OMA1, FAM185A, USO1, RNF19A, HSDL2, LMBRD1, ZBTB6, PPP2R3A, EGLN1, ENAM, CBR4, RMP64, ZNF33A, FAABTP, FBXO3, UBE3A, RPS6KA3, TCP11L2, ZNF658, PTPN4,
PRKAA2, TMEM170B, RHOT1, ZNF181, ZNF680, WDR47, BLTP1, USP15, ZDHHC2, ATG2B, DCTN4, KAT2B, TRAPPC8, CACUL1, STYX, MRPS30, TDRD3, ATOSA, RRM2B, GCFC2, ALDH6A1, STAG1, EIF4B, NR3C1, JAK2,
TTC21B, ACOX1, GPBP1L1, SWT1, ATE1, TPP2, KRIT1, PCMTD2, KIF13A, SOS2, CDKAL1, DENND4C, VPS50, ANO6, FEM1C, F8, CUL4A, LMOD2, BTBD8, FBXO34, FASTKD2, PPP1R3A, OPA1, DNAJA2, ISCA1,
AC013461.1, SPPL2A, KLHDC1, EXOC6, REV1, PKIA, MCCC1, UBR2, CAB39, MPP7, KLHL28, AGO4, PLA2G12A, RPS6KB1, CFL2, VCPIP1, DENND1B, PALS1, BLOC1S5, SLC7A2, ARL5A, GHR, IKZF2, DDX59, ZNF304,
KIAA0232, ZNF252P, TXLNB, SLC40A1, TMLHE, RAB21, CAT, SAR1B, KPNA4, PCM1, FBXO38, ANO5, SMARCA2, SPG11, HBS1L, ATP8A1, ARNT, TAPT1, GIN1, CA3, ZNF772, MTMR10, KANSL1L, GPD1L, KRR1,
NAA50, FBXO32, NEDD1, USP13, DIXDC1, SERINC1, CUL2, UFL1, VEZT, NBAS, RORA, MLH3, TLK2, DBT, MITF, PLCL2, CEP70, LMBRD2, CERT1, CLIC2, BLTP3B, CEP85L, AGL, GPBP1, ZMYM5,
FXR1, ZNF671, DCUN1D1, ULK2, HSF2, CEP350, CHURC1, CPEB3, ROCK2, PPP3CC, STRN3, UBR1, TRIM23, BICRAL, IBTK, MAP3K4, AMFR, PLCL1, XRN1, OSBPL11, SYNJ2BP, GLUL, LRRC2, SAP30L, RICTOR,
TMEM64, EXOC8, DYRK1A, IGIP, SPAG9, KBTBD7, CDC37L1, PRKAB2, CD36, GTF2IRD2B, CRNKL1, KPNA3, FBXL17, VPS13C, ETFDH, PNRC1, KLHL27, TOR1AIP1, ATF1, ZFAND5, NEK10, MED13, EML1, NCOA2, ANKAR
